Gene list: 12086872-Table12d
Species: Homo sapiens
Database: Harmonizome dataset GeneSigDB Published Gene Signatures
Study: PMID:12086872
Link: http://genesigdb.org/genesigdb/signaturedetail.jsp?signatureId=12086872-Table12d
Set type: PubMedID
Association: gene-PubMedID associations by PubMedID of publication reporting gene signature
Measurement: association by data aggregation

Genes (86):
ADAM10, ANP32B, ARPC2, ASAP2, ATP2B4, BASP1, BLK, BLNK, BTG2, BTN3A2, CALU, CAPG, CCT5, CD2AP, CD52, CD9, CDKN1B, CELF1, CHD9, DAXX, DBI, DDR1, DESI2, DNTT, EIF3I,
ELF1, FKBP5, FTH1, GLUL, GPSM3, GUK1, HCLS1, HIF1A, IGFBP7, IGHA1, IQGAP1, JADE2, KLRK1, LGALS1, LIG4, LIMK2, LPCAT1, LRIG1, LY75, MBD4, MBNL1, MEF2A, MEIS1, MGAT1, MME,
MTF2, MYC, ODC1, PBX3, PCBP1, PLXNC1, POP5, POU4F1, PPID, PPP1CA, PSD3, PTPRC, RAB9A, RHOBTB3, S100A10, SASH3, SEC62, SERPINB1, SLC25A6, SLC39A8, SMAD1, SMAD2, SMAD3, SPAG6, STAT6,
SYPL1, TES, TGIF1, TLN1, TNFRSF14, TXNL1, UBA3, UBE2D2, XBP1, YARS2, ZNF91
